MAPK cascade
Schizosaccharomyces pombe, Gene Ontology annotations

An intracellular protein kinase cascade containing at least a MAP kinase (MAPK). It starts with the activation of a MAP3K, and the consecutive activation of a MPK2K and a MAPK. The cascade can also contain an additional tier: the upstream MAP4K. The kinases in each tier phosphorylate and activate the kinase in the downstream tier to transmit a signal within a cell.

Identifier: GO:0000165
Synonyms: MAP kinase cascade; MAP kinase kinase kinase cascade; MAPK signal transduction; MAPKKK cascade; mitogen-activated protein kinase cascade
Parent terms: is a intracellular signaling cassette
Child terms with annotated genes: p38MAPK cascade (5); stress-activated MAPK cascade (6); pheromone response MAPK cascade (6)
Aspect: biological process
Evidence codes: IBA biological aspect of ancestor; IEA electronic annotation; ISO sequence orthology

Genes annotated directly (1):
- ahk1 (protein ahk1): involved in, ISO PMID:26787842

Genes annotated directly: involved in, IBA (4):
- byr1 (MAP kinase kinase Byr1)
- cdc7 (serine/threonine protein kinase SIN pathway Cdc7)
- mkh1 (MEK kinase (MEKK) Mkh1)
- wis1 (mitogen-activated protein kinase kinase Wis1)

Genes annotated directly: involved in, IEA (4):
- pek1 (MAP kinase kinase Pek1)
- spa2 (GTPase-activating protein)
- tpx1 (thioredoxin peroxidase Tpx1)
- wis4 (MAP kinase kinase kinase Wis4)

Further genes annotated to more specific terms (9):
byr2, pmk1, rgs1, sin1, spk1, ste4, ste7, sty1, win1
